Organism: Drosophila melanogaster
Source: Alliance of Genome Resources disease annotations
Evidence codes: IEA electronic annotation

Associated genes (4):
- Toll-9 (Toll-9): implicated via orthology, IEA based on TLR3 (Hsa)
- Hr96 (Hormone receptor-like in 96): implicated via orthology, IEA based on VDR (Hsa)
- glob1 (globin 1): implicated via orthology, IEA based on HBB (Hsa)
- conv (convoluted): marker via orthology, IEA based on TLR7 (Hsa); IEA based on TLR8 (Hsa) | implicated via orthology, IEA based on TLR7 (Hsa), TLR8 (Hsa)

Disease: severe COVID-19
A COVID-19 that is characterized by any of (1) Oxygen saturation < 90% on room air, (2) Respiratory rate > 30 breaths/min in adults and children > 5 years old, ≥ 60 breaths/min in children < 2 months old, ≥ 50 in children 2–11 months old, and ≥ 40 in children 1–5 years old, or (3) signs of severe respiratory distress (accessory muscle use, inability to complete full sentences, and, in children, very severe chest wall indrawing, grunting, central cyanosis, or presence of any other general danger signs.
Identifier: DOID:0081013
Synonyms: severe COVID19; severe SARS-CoV-2 infection
Parent terms: is a COVID-19
